PMC6755804 F5
Homo sapiens, Enrichr library PFOCR Pathways 2023

Study: PMC6755804
Set type: genes read from a pathway figure of a published paper
Resource: https://pfocr.wikipathways.org/

Genes (10):
EGFR MTOR GOLGB1 NGF PSAP FRAT2 RAMP2 DTL RASGRP4 PLP1
